Organism: Bos taurus
Source: Gene Ontology annotations
Aspect: biological process
Evidence codes: IEA electronic annotation

Genes annotated directly (1):
- JAG1 (jagged canonical Notch ligand 1): involved in, IEA

GO term: endocardial cushion cell development
The process whose specific outcome is the progression of an endocardial cushion cell over time, from its formation to the mature state.
Identifier: GO:0061444
Parent terms: is a cardiac cell development; part of endocardial cushion cell differentiation
